Organism: Mus musculus
Source: Alliance of Genome Resources disease annotations
Evidence codes: IEA electronic annotation; TAS traceable author statement

Associated genes (4):
- Fmr1: implicated, TAS (Fmr1<tm1Cgr>) PMID:8033209; TAS (Fmr1<tm1Cgr>) PMID:25153086; TAS (Fmr1<tm1.1Cidz>) PMID:16055059; 7 more | implicated via orthology, IEA based on FMR1 (Hsa), Fmr1 (Dme), Fmr1 (Rno), fmr1 (Dre)
- Fxr1 (FMR1 autosomal homolog 1): implicated via orthology, IEA based on Fmr1 (Dme)
- Fxr2 (FMR1 autosomal homolog 2): implicated via orthology, IEA based on Fmr1 (Dme)
- Mmp9 (matrix metallopeptidase 9): marker via orthology, IEA based on MMP9 (Hsa)

Further genes annotated to more specific terms (1):
- Aff2 (AF4/FMR2 family, member 2)

Disease: fragile X syndrome
A syndrome that is characterized by moderate to severe mental retardation, macroorchidism, and distinct facial features, including long face, large ears, and prominent jaw, and has material basis in X-linked inheritance and a loss of FMR1 function.
Identifier: DOID:14261
Synonyms: Fra(X) Syndrome; fragile X-F mental retardation syndrome; Fragile X Mental Retardation Syndrome; Fragile X Syndromes; FRAXA Syndrome; FRAXA Syndromes
Parent terms: is a X-linked dominant disease; is a syndrome; is a Sex Chromosome Disorders; is a X-Linked Intellectual Developmental Disorders
Child terms with annotated genes: fragile X-associated tremor/ataxia syndrome (1); X-linked intellectual developmental disorder 109 (1)
